Compound: ESLICARBAZEPINE
Species: Homo sapiens
Database: DGIdb

Targets (11):
- SCN7A (sodium voltage-gated channel alpha subunit 7): blocker; ChEMBL
- SCN1A (sodium voltage-gated channel alpha subunit 1): blocker; ChEMBL
- SCN10A (sodium voltage-gated channel alpha subunit 10): blocker; ChEMBL
- SCN3A (sodium voltage-gated channel alpha subunit 3): blocker; ChEMBL
- SCN2A (sodium voltage-gated channel alpha subunit 2): blocker; ChEMBL
- SCN8A (sodium voltage-gated channel alpha subunit 8): blocker; ChEMBL
- SCN11A (sodium voltage-gated channel alpha subunit 11): blocker; ChEMBL, TTD
- XK (X-linked Kx blood group antigen, Kell and VPS13A binding protein): TTD
- SCN5A (sodium voltage-gated channel alpha subunit 5): blocker; ChEMBL, TdgClinicalTrial
- SCN4A (sodium voltage-gated channel alpha subunit 4): blocker; ChEMBL
- SCN9A (sodium voltage-gated channel alpha subunit 9): blocker; ChEMBL
